Gene set: pqn-54
Species: Caenorhabditis elegans
Database: WormEnrichr library PPI Hubs BioGRID 2018
Set type: interaction partners of the named gene

Genes (47):
- F26F4.2 (PDZ domain-containing protein)
- nos-3 (Nanos-type domain-containing protein)
- asna-1 (ATPase asna-1)
- F09F7.5 (CRIB domain-containing protein)
- Y39B6A.1 (Histidine-rich glycoprotein-like)
- F46F11.7 (Tenascin)
- rpl-7 (Large ribosomal subunit protein uL30)
- pqn-57 (Prion-like-(Q/N-rich)-domain-bearing protein)
- K03H4.2
- lys-8 (LYSozyme)
- mdh-1 (Malate dehydrogenase, cytoplasmic)
- B0272.4 (enoyl-CoA hydratase/isomerase family protein)
- lec-1 (32 kDa beta-galactoside-binding lectin;Galectin)
- sec-16A.1 (Protein transport protein sec-16A.1)
- F53B3.3 (CLASP_N domain-containing protein)
- eef-1A.1 (Elongation factor 1-alpha)
- F57G12.2 (C2H2-type domain-containing protein;Spt4 domain-containing protein)
- pqn-54 (Prion-like-(Q/N-rich)-domain-bearing protein)
- ani-3 (Anillin-like protein 3)
- ant-1.1 (ADP/ATP translocase)
- ZK792.4 (ANK_REP_REGION domain-containing protein)
- appg-1 (Activated in Blocked Unfolded protein response;Cysteine rich repeat-containing domain protein)
- abu-15 (Activated in Blocked Unfolded protein response)
- C05C10.3 (putative succinyl-CoA:3-ketoacid coenzyme A transferase, mitochondrial)
- rpl-5 (Large ribosomal subunit protein uL18)
- vit-6 (Vitellogenin-6)
- T11B7.1 (Centrosomal protein of 162 kDa)
- tns-1 (Tensin homolog)
- F54B11.7 (CCHC-type domain-containing protein)
- wwp-1 (E3 ubiquitin-protein ligase wwp-1)
- rpl-10a (Large ribosomal subunit protein uL1)
- asp-5 (Peptidase A1 domain-containing protein)
- abu-8 (Activated in Blocked Unfolded protein response)
- thum-1 (THUMP domain-containing protein)
- lys-1 (Lysozyme-like protein 1)
- C09G1.4 (uncharacterized protein)
- C39D10.7 (Chitin-binding type-2 domain-containing protein)
- brc-2 (DNA repair protein brc-2)
- sgt-1 (SGTA homodimerization domain-containing protein)
- rps-5 (Small ribosomal subunit protein uS7)
- abu-11 (Activated in Blocked Unfolded protein response)
- F52C6.2 (Ubiquitin-like domain-containing protein)
- ubc-18 (Ubiquitin-conjugating enzyme E2 ubc-18)
- C06E7.4 (SH2 domain-containing protein)
- mrt-2 (Cell cycle checkpoint protein RAD1 homolog mrt-2)
- F49E2.2 (SH3 domain-containing protein)
- rsu-1 (Ras suppressor protein 1)
